Sepsis
Homo sapiens, Harmonizome dataset DisGeNET Gene-Disease Associations

Systemic disease associated with the presence of pathogenic microorganisms or their toxins in the blood.. Systemic inflammatory response syndrome with a proven or suspected infectious etiology. When sepsis is associated with organ dysfunction distant from the site of infection, it is called severe sepsis. When sepsis is accompanied by HYPOTENSION despite adequate fluid infusion, it is called SEPTIC SHOCK.|The presence of pathogenic microorganisms in the blood stream causing a rapidly progressing systemic reaction that may lead to shock. Symptoms include fever, chills, tachycardia, and increased respiratory rate. It is a medical emergency that requires urgent medical attention.|Septicemia caused by pyogenic microorganisms (e.g., STAPHYLOCOCCUS; BACILLUS), resulting in the formation of secondary foci of SUPPURATION and multiple ABSCESSES.|A disease of infectious agent resulting from the presence of pathogenic microbial agents, including pathogenic viruses, pathogenic bacteria, fungi, protozoa, multicellular parasites, and aberrant proteins known as prions. These pathogens are able to cause disease in animals and/or plants. Infectious pathologies are usually qualified as contagious disease (also called communicable disease) due to their potentiality of transmission from one person or species to another.|Sepsis associated with organ dysfunction distant from the site of infection. (Experimental Factor Ontology, EFO_0001420)

Link: https://www.disgenet.org/browser/0/1/0/C2887084
Set type: disease
Association: gene-disease associations curated from genetic association studies
Measurement: genetic association by data aggregation from genome-wide association and other genetic association studies

Genes (1345):
A2M, AACS, AAK1, ABCA12, ABCB1, ABCC11, ABCC8, ABCF1, ABO, ABRAXAS2, ACAD8, ACAT1, ACCS, ACE, ACE2, ACHE, ACKR1, ACKR2, ACKR3, ACKR5, ACOD1, ACOT8, ACP3, ACR, ACSL1,
ACSL4, ACSM3, ACSS2, ACTA1, ACTB, ACTG2, ADA, ADAM10, ADAM15, ADAM17, ADAMTS13, ADAR, ADCY10, ADGRE2, ADIPOQ, ADM, ADM2, ADORA2A, ADORA2B, ADRA1A, ADRA2A, ADRA2B, ADRB2, ADRB3, AFP,
AGER, AGRP, AGT, AGTR1, AGTR2, AGTRAP, AHSA1, AHSG, AIF1, AIM2, AIMP2, AK2, AK3, AKR1B1, AKT1, ALAS1, ALB, ALDH2, ALK, ALOX12, ALOX12B, ALOX15, ALOXE3, ALPL, AMBP,
AMH, AMPD1, AMPD2, ANGPT1, ANGPT2, ANO1, ANP32B, AOAH, APC, APCS, APLN, APOA1, APOB, APOC1, APOL1, APOM, APRT, AQP1, AQP2, AQP3, AQP4, AQP5, AQP8, AQP9, ARG1,
ARG2, ARHGEF5, ARHGEF7, ARIH1, ARRB2, ARSA, ARTN, ASCC1, ASPG, ASS1, ATF3, ATG16L1, ATG5, ATG7, ATP2A1, ATP2A2, ATP5F1A, ATP6V0A1, ATP6V0A2, ATP6V0A4, ATP7A, ATXN3, ATXN7, AVP, AZI2,
AZU1, B2M, BAAT, BAD, BAX, BBC3, BCAP31, BCAR1, BCHE, BCKDHA, BCL11B, BCL2, BCL6, BDNF, BECN1, BLNK, BLVRA, BPI, BPIFA2, BRCA1, BRS3, BTBD8, BTK, BTLA, BUB1,
BYSL, C1QTNF1, C1QTNF3, C3, C3AR1, C5, C5AR1, C5AR2, C6, CADM1, CALCA, CALCRL, CALML3, CALR, CAMK1, CAMKK2, CAMP, CARS1, CASP1, CASP12, CASP3, CASP4, CASP5, CASP6, CASP8,
CASP9, CAST, CAT, CAV1, CBLL2, CBS, CCK, CCL1, CCL11, CCL2, CCL20, CCL4, CCL5, CCN1, CCN2, CCND1, CCR10, CCR2, CCR5, CD14, CD163, CD177, CD19, CD22, CD24,
CD247, CD27, CD274, CD28, CD2AP, CD300LB, CD300LF, CD34, CD38, CD3D, CD40, CD40LG, CD44, CD46, CD59, CD5L, CD68, CD69, CD74, CD79A, CD79B, CD80, CD86, CDH5, CDK15,
CDK16, CDK9, CDKN1A, CDKN1C, CEACAM1, CEBPB, CEBPD, CETN1, CETP, CFAP97, CFB, CFH, CFLAR, CGA, CHD7, CHI3L1, CHIT1, CHRFAM7A, CHRM3, CHRNA4, CHRNA7, CILK1, CIRBP, CIRSR, CISH,
CLDN5, CLEC1B, CLEC4D, CLEC7A, CLOCK, CMTM7, CNR1, CNR2, COG4, COL18A1, COLEC11, COMP, CORO1A, CORO7, COTL1, COX5B, COX8A, CP, CPB1, CPB2, CPN1, CR1, CRADD, CRBN, CREB1,
CREBBP, CRH, CRIP2, CRISPLD2, CRK, CRMP1, CRP, CS, CSE1L, CSF2, CSF3, CSRP2, CSRP3, CST3, CSTB, CTCF, CTCFL, CTH, CTLA4, CTNNB1, CTNND1, CTSB, CTSG, CTSZ, CX3CR1,
CXCL1, CXCL10, CXCL12, CXCL2, CXCL8, CXCR1, CXCR2, CXCR4, CXCR6, CYBA, CYBB, CYBC1, CYP1A1, CYP1A2, CYP2C8, CYP2E1, CYP2J2, CYP4F22, CYP4F3, CYTL1, DAPK2, DCLRE1C, DCTN4, DDAH1, DDAH2,
DDT, DECR1, DEFA1, DEFA1B, DEFB1, DEFB4A, DEFB4B, DENR, DHCR24, DHX9, DIO1, DLC1, DLD, DLG4, DLL1, DNALI1, DNASE1, DNM1L, DNMT1, DOCK8, DOK3, DPP4, DPYD, DPYS, DUSP1,
DUSP22, DUSP3, DUSP6, DYM, EBI3, ECD, ECE1, ECI1, EDA, EDIL3, EDN1, EDN3, EDNRA, EDNRB, EFHD2, EGF, EGLN1, EGR1, EHMT1, EIF2AK2, EIF2B5, EIF2S1, EIF3B, EIF4E, EIF4EBP1,
ELANE, ELAVL2, ELK3, ELK4, ENG, ENO2, ENTPD1, EP300, EPHA2, EPHB2, EPO, ERBB4, ERN1, ESM1, ESR2, ESRRB, ETNK1, ETS2, EWSR1, EXTL3, EZH2, F10, F11, F13A1, F2,
F2R, F2RL1, F2RL3, F3, F5, F7, F8, F9, FABP3, FABP4, FAM20C, FARP2, FAS, FASLG, FASN, FBXO3, FBXO32, FCAR, FCGR1A, FCGR2A, FCGR2B, FCGR3A, FCGR3B, FCMR, FCN1,
FCN2, FER, FERMT3, FGA, FGB, FGF21, FGFR1, FH, FLI1, FLII, FLNA, FLT3, FN1, FOS, FOSB, FOSL2, FOXD3, FOXM1, FOXO1, FOXO3, FOXP3, FPR1, FPR2, FST, FTH1,
FUNDC1, FUT4, FYN, FZD4, G6PC3, G6PD, GABPA, GAL, GALNS, GALT, GAPDH, GAS6, GAST, GATA3, GBP2, GC, GCA, GCG, GDE1, GDF15, GDNF, GEM, GFAP, GFER, GH1,
GHR, GHRL, GHSR, GIP, GIT2, GJA1, GJA4, GJA5, GLP1R, GLRA3, GLRX2, GLUL, GORASP1, GOSR1, GP6, GPR119, GPR15, GPR151, GPR174, GPR18, GPR42, GPR55, GPRC6A, GPT, GPX3,
GPX4, GRAP2, GRIN1, GRIN2A, GRIN2B, GRK2, GRK5, GRP, GRPR, GSDMD, GSK3B, GSN, GSR, GSTO1, GTF2H1, GZMB, GZMK, GZMM, H4C1, H4C11, H4C12, H4C13, H4C14, H4C15, H4C16,
H4C2, H4C3, H4C4, H4C5, H4C6, H4C8, H4C9, HABP2, HAMP, HAVCR1, HAVCR2, HBB, HCAR2, HCRT, HCST, HDAC2, HDAC4, HDAC5, HDAC6, HDAC8, HDLBP, HEBP1, HIF1A, HIPK2, HLA-B,
HLA-DRA, HMGA1, HMGA2, HMGB1, HMGCR, HMOX1, HOXD13, HP, HPRT1, HPSE, HPX, HRG, HRH1, HSD11B2, HSH2D, HSP90AA1, HSP90B1, HSPA12B, HSPA14, HSPA1A, HSPA1B, HSPA4, HSPA5, HSPB1, HSPD1,
HSPE1, HTRA2, HYOU1, IAPP, ICAM1, IDE, IDO1, IFI27, IFIT3, IFNA1, IFNA13, IFNA2, IFNAR1, IFNAR2, IFNB1, IFNG, IFT122, IGF1, IGFBP6, IGFBP7, IGLL1, IKZF1, IL10, IL10RA, IL11,
IL12B, IL12RB1, IL13, IL15, IL16, IL17A, IL17C, IL17D, IL17RA, IL18, IL18RAP, IL19, IL1A, IL1B, IL1R2, IL1RN, IL2, IL21, IL22, IL22RA2, IL23A, IL23R, IL24, IL26, IL27,
IL2RA, IL2RG, IL3, IL31, IL32, IL33, IL33R, IL34, IL36A, IL37, IL38, IL3RA, IL4, IL4R, IL5, IL6, IL6ST, IL7, IL7R, IL9, IPMK, IRAK1, IRAK3, IRAK4, IREB2,
IRF1, IRF3, IRF6, IRGM, IRS1, ISG20, ISYNA1, ITGA2B, ITGA3, ITGAL, ITGAM, ITGAX, ITGB1, ITGB2, ITGB3, ITGB4, ITGB5, ITPR3, ITSN1, JAG1, JAK2, JAM3, JUN, JUNB, JUND,
KAT5, KAT8, KCNJ5, KCNJ8, KCNMA1, KDM5A, KDM6B, KDR, KEAP1, KHDRBS1, KIR3DL1, KIR3DS1, KL, KLF2, KLF4, KLKB1, KLRC1, KNG1, KPNA1, KRT18, LAG3, LAMC2, LAMP1, LAT2, LBP,
LCN2, LDLR, LEP, LGALS1, LGALS3, LGR5, LGR6, LIG4, LILRA6, LILRB2, LILRB3, LIM2, LIPC, LIPE, LIPN, LMOD1, LOC102724560, LOC102725035, LOC105371045, LPA, LPAR2, LPAR3, LPP, LRPAP1, LRPPRC,
LRRC8A, LRRCC1, LRRK2, LTA, LTB4R, LTF, LY6E, LY96, MAGEC3, MAP1LC3B, MAP2K3, MAP3K14, MAP3K8, MAPK1, MAPK14, MAPK3, MAPK8, MAPKAP1, MAPKAPK5, MARCHF10, MARCKSL1, MARCO, MARK2, MAS1, MASP1,
MASP2, MAT1A, MB, MBD2, MBL2, MBTPS1, MC1R, MCEMP1, MCL1, MDK, MDM2, MEFV, MFAP1, MFGE8, MFHAS1, MFN2, MFSD2A, MGLL, MICU1, MIEF1, MIF, MINDY4, MMEL1, MMP1, MMP13,
MMP14, MMP16, MMP2, MMP3, MMP8, MMP9, MMUT, MNX1, MOK, MPHOSPH6, MPO, MPST, MPZ, MRC1, MRGPRX1, MRGPRX3, MRGPRX4, MSC, MSMB, MSN, MST1, MT-CO1, MT-CO2, MT-CYB, MT2A,
MTA3, MTFMT, MTHFR, MTOR, MTTP, MUC2, MUL1, MYC, MYD88, MYDGF, MYH11, MYLK, MYLK3, NAA25, NAAA, NAMPT, NAP1L1, NAPRT, NAPSA, NBEAL2, NCAM1, NCF1, NCF2, NCF4, NCKAP1,
NDUFA2, NDUFB8, NDUFS3, NDUFS7, NEDD4, NFATC3, NFE2, NFE2L2, NFKB1, NFKB2, NGB, NHS, NID1, NIPAL4, NLRP1, NLRP3, NLRX1, NMI, NOD1, NOD2, NOP53, NOS1, NOS2, NOS3, NOTCH1,
NOX1, NOX4, NPPB, NPPC, NPR3, NQO1, NR1H3, NR1H4, NR1I2, NR1I3, NR3C1, NR3C2, NR4A1, NR4A2, NRG1, NRK, NRP1, NRTN, NT5E, NTN1, NTS, NUP62, OCLN, OLFM4, OPN1LW,
OR10A4, OR2AG1, ORM1, OTC, OXER1, P2RX1, P2RX2, P2RX3, P2RX4, P2RX5, P2RX6, P2RX7, P2RY1, P2RY11, P2RY12, P2RY2, PADI4, PAEP, PAGR1, PANX1, PARK7, PARP1, PAWR, PBK, PBX3,
PC, PCSK1, PCSK7, PCSK9, PDCD1, PDCD1LG2, PDCD4, PDE2A, PDE4B, PDE4D, PDPN, PENK, PF4, PFKFB3, PGM3, PICK1, PIGF, PIK3CA, PIK3CB, PIK3CD, PIK3CG, PIK3R1, PIN1, PINK1, PITX3,
PKD1, PKM, PLA2G10, PLA2G15, PLA2G1B, PLA2G2A, PLA2G4A, PLA2G6, PLA2G7, PLAC8, PLAT, PLAU, PLAUR, PLB1, PLCG1, PLD1, PLEC, PLEKHO1, PLG, PLTP, PLXNB1, PNOC, PNPLA2, POLDIP2, POMC,
PON1, POR, POU2F1, PPAN, PPAN-P2RY11, PPARA, PPARD, PPARG, PPARGC1A, PPARGC1B, PPIA, PPID, PPIF, PPIG, PPM1D, PPP1R14A, PPP1R1A, PPP1R7, PPP6R2, PPP6R3, PRDM1, PRDX1, PRDX2, PRDX3, PRF1,
PRG4, PRH1, PRH2, PRKAA1, PRKAA2, PRKAB1, PRKACG, PRKCA, PRKCB, PRKCD, PRKCQ, PRKN, PROC, PROCR, PROM1, PROS1, PRPH2, PRRT2, PRSS1, PSAP, PSMD10, PSME3, PSPH, PSPN, PTEN,
PTGR2, PTGS2, PTH, PTK2B, PTMA, PTPA, PTPN1, PTPN11, PTPN5, PTPRC, PTPRH, PTX3, PUF60, PVALB, PVR, PYGM, QPCT, RAB11A, RAB1A, RAC1, RAG1, RAG2, RALBP1, RAMP1, RAMP2,
RASGRP1, RBP4, RCAN1, REG1A, REL, RELA, RELB, REN, RET, RETN, RFC1, RIDA, RIPK1, RIPK3, RMDN1, RMDN2, RMDN3, RNASE1, RNF19A, ROS1, RPL17, RPL17-C18orf32, RPL4, RPL9, RPS6KA3,
RPS6KB1, RPTOR, RRBP1, RRS1, RTL1, RXRA, RYR1, RYR2, S100A1, S100A12, S100A8, S100A9, S100B, S1PR1, S1PR2, S1PR3, SAA1, SAA2, SAMD9, SAR1B, SARM1, SAV1, SCG2, SCGB1A1, SCLT1,
SCN10A, SCN1A, SDC1, SDF4, SDR9C7, SDS, SEA, SELE, SELENOP, SELENOS, SELL, SELP, SELPLG, SEMA3C, SEMA3D, SEMA6A, SENP1, SENP6, SEPTIN1, SERAC1, SERPINA1, SERPINB2, SERPINC1, SERPINE1, SERPINF1,
SERPING1, SETBP1, SETD2, SETMAR, SFRP1, SFTPA1, SFTPA2, SFTPB, SFTPD, SGMS2, SGSM3, SGTA, SH2D1A, SH3BP4, SIGLEC9, SIGMAR1, SIRT1, SIRT2, SIRT3, SIRT5, SIRT6, SIT1, SLBP, SLC11A1, SLC15A1,
SLC16A10, SLC16A2, SLC18B1, SLC20A2, SLC22A1, SLC25A10, SLC25A37, SLC26A3, SLC2A1, SLC2A4, SLC38A2, SLC39A14, SLC39A8, SLC52A2, SLC5A1, SLC5A2, SLC5A4, SLC7A2, SLC9A6, SLCO1B3, SLPI, SMAD2, SMAD3, SMC4, SMOX,
SMPD1, SMS, SNCA, SOAT1, SOCS1, SOCS2, SOCS3, SOD1, SOD2, SOD3, SOST, SOX10, SPATA2, SPATS2L, SPHK1, SPI1, SPN, SPOCK1, SPP1, SPRY1, SPTLC3, SQSTM1, SSRP1, SST, SSTR1,
SSTR4, ST14, STAB1, STAM2, STAT1, STAT3, STING1, STIP1, STK38, STS, STXBP3, SUFU, SUGT1, SULF1, SULT1E1, SULT2B1, SYBU, SYK, SYNCRIP, SYP, SYS1, SYT1, SYVN1, TAB3, TAC1,
TACR1, TAGAP, TAPBP, TAT, TAX1BP3, TBPL1, TCF21, TCF3, TCHP, TCIRG1, TEAD4, TEK, TENT5C, TERF2, TERT, TFAM, TFDP1, TFF2, TFPI, TFPI2, TFRC, TGFB1, TGFBI, TGFBR2, TGM1,
TH, THBD, THBS1, THPO, TICAM1, TIMD4, TIMP1, TIMP2, TINAGL1, TIPE1, TIRAP, TLK1, TLR1, TLR2, TLR3, TLR4, TLR5, TLR6, TLR7, TLR8, TLR9, TLX2, TM7SF2, TMED3, TMED5,
TMPRSS11D, TMSB4X, TNC, TNF, TNFAIP8, TNFRSF11A, TNFRSF11B, TNFRSF12A, TNFRSF13B, TNFRSF13C, TNFRSF1A, TNFRSF6B, TNFSF10, TNFSF13, TNFSF13B, TNIP3, TNK1, TNNI3, TNPO1, TOLLIP, TOP1, TOP2A, TP53, TRAF3IP2, TRAF6,
TREM1, TREML1, TRIM22, TRIM69, TRMO, TRPM2, TRPM4, TRPM7, TRPV1, TRPV4, TRPV5, TSC2, TSC22D3, TSLP, TSPO, TST, TUG1, TXN, TXNIP, TYK2, UBA1, UBAC1, UBASH3A, UBASH3B, UCHL1,
UCP1, UCP2, UGT1A1, ULK1, UPP1, UQCRFS1, UROD, USP8, UTRN, UVRAG, VCAM1, VDR, VEGFA, VIM, VIP, VLDLR, VOPP1, VPS13A, VPS51, VTN, VWF, WAS, WASL, WDR26, WIPF1,
WNK1, WNT5A, XBP1, XDH, XPO1, XPR1, XRN1, YBX1, YWHAZ, YY1, ZAP70, ZC3H12A, ZDHHC6, ZFP1, ZFP36, ZGLP1, ZMPSTE24, ZNF410, ZNF580, ZNFX1
